negative regulation of beige fat cell differentiation
Homo sapiens, Gene Ontology annotations

Any process that stops, prevents or reduces the frequency, rate or extent of beige fat cell differentiation.

Identifier: GO:0160276
Parent terms: is a negative regulation of fat cell differentiation
Regulates: negatively regulates beige fat cell differentiation
Aspect: biological process
Evidence codes: IEA electronic annotation; ISS sequence or structural similarity

Genes annotated directly (3):
- CUL2 (cullin 2): involved in, ISS
- APPBP2 (amyloid beta precursor protein binding protein 2): involved in, ISS; IEA
- RBX1 (ring-box 1): involved in, ISS
